Kinase: LRRK1 (leucine rich repeat kinase 1)
Species: Homo sapiens
Database: KEA3, ARCHS4.coexp library
Content: genes co-expressed with the kinase across public RNA-seq samples

Co-expressed genes (300):
LARP1, MYH10, TTLL12, PMM2, NODAL, LOC102724560, PELP1, FGF2, POLR3G, SRSF1, SLC7A3, SINHCAF, PHGDH, SERBP1, SMARCD1, TEAD4, PBX2, RASL11B, EPHA1, GLI2, AKIRIN1, FUS, GABRP, TRIM28, ANOS1,
XRCC5, GCNT2, ANAPC1, HSPD1, PLA2G3, TCF7L1, L1TD1, HNRNPD, GJA1, KDM2B, LIN28B, ACVR2B, ZIC5, TEAD2, DBN1, ZNF398, SNRPN, GULP1, ADGRL2, TET1, JPT2, LMNB1, PCDH1, SYT6, KCNK5,
SALL4, KLHDC7A, XPO1, DSG2, TPTEP1, FBXL19, ZNF732, RAB17, RBM12, PLEKHG4B, MLEC, RBPMS, NUP205, FOXD3, VRTN, GLDC, SEMA6A, AZIN1, LRRN1, JADE1, WWC2, POU5F1, PRRC2A, IL17RD, PHC1,
PSAT1, HNRNPA2B1, EXTL3, CALB1, MSH6, UGP2, ACACA, GATAD2A, SLC16A1, PAK1, SMARCC1, KIFC1, MDN1, TKT, C13orf42, SKA3, BEND4, PABPC1, MCM3, CBX2, PRR12, CLDN6, EPHB4, PHC1P1, HSP90AB1,
FRAS1, MTA3, USP9X, MFGE8, NUCLEOLIN, STK35, HNRNPA1, ILF3, LARGE2, UBE2K, IPO7, SALL2, IPO5, TRIM71, SLC2A3, PRPS1, PARP1, DAG1, RRAS2, PLCB3, FOXH1, UTF1, CRIPTO, DSCC1, PAWR,
CNMD, NAP1L1, LMNB2, TCOF1, ZNF532, SMO, KDM1A, LIN28A, HNRNPU, GFPT2, KPNB1, ADAMTS7, DAZAP1, GRID2, SERPINH1, DESI2, SFRP2, KHSRP, GRIK5, KIF26A, PGAM1, ZMYM3, ZNF649, ALPL, AASS,
USP28, EPHX3, NLGN4X, CBS, HNRNPAB, SAE1, ICMT, TCF3, CACHD1, LSR, NFE2L3, MBTD1, ROR1, PAICS, HAS3, RNF44, SNRPA, ATXN3, IGF2BP1, LARS1, DPPA4, HES3, COL18A1, GABRB3, QSER1,
CD24, TARS1, HNRNPA3, AHCY, LLGL1, HTR7, CECR2, PCSK9, F11R, HMGB3, PSIP1, UNG, ZNF589, VASH2, MCM4, ARID3B, ZNF219, SOX13, PALM3, EIF2AK4, SMPDL3B, PPP1CC, HNRNPM, RMI2, CYP2S1,
ERCC2, NKX1-2, PTK7, GAL, GJC1, NACC1, MSH2, MCM5, FZD7, USO1, GINS1, MRS2, NASP, PPM1B, RCC2, GPR176, CLN8, NCAPG2, NANOGP8, SEPHS1, TENT5B, BUB1, EHMT2, EEF2, SYNGAP1,
HMGA1, MED14, HHLA1, CHAF1A, ZBTB12, SUPT16H, CDC25A, FBN3, RCOR2, GRPR, TMEFF1, PFAS, SLC44A3-AS1, USP44, TUNAR, ZIC3, TUBB, JARID2, NLN, ABHD12B, RBPMS2, SALL1, G3BP1, TICRR, DPYSL3,
GPC4, SMS, IGF2BP2, AEN, VCL, HNRNPL, BUB1B, RIMS4, ETV4, CARM1, PODXL, FGFR1, CGNL1, MAGEB17, RPL39L, ZSCAN10, SFRP1, IGLON5, ESRP1, ADAMTS19, ANKS6, APELA, PRKCI, KDM4A, MID1IP1,
PRDM14, ZFP42, PLCXD1, CDCA7L, TERF1, CAD, SPRY4, PRMT1, ECEL1P1, NSD1, MTHFD1, NPM1, DNMT3B, HSD17B4, COL26A1, NT5DC2, BEND3, LAPTM4B, WDHD1, N4BP3, TAF15, MAD2L2, NANOG, IGF2BP3, G3BP2
